Organism: Homo sapiens
Source: Harmonizome dataset DisGeNET Gene-Phenotype Associations
Set type: phenotype
Association: gene-phenotype associations curated from genetic association studies
Measurement: genetic association by data aggregation from genome-wide association and other genetic association studies

Genes (8):
FOLR2, LAMC2, DHFR, TNF, FOLR1, MTFMT, CSF2, SLC46A1

Gene set: Neurodegeneration
a retrogressive impairment of function or destruction of neural tissue (Mammalian Phenotype Ontology, MP_0002229)
Link: https://www.disgenet.org/browser/0/1/0/C0524851
